Organism: Mus musculus
Source: Enrichr library miRTarBase 2017
Set type: experimentally supported targets of a microRNA
Resource: http://mirtarbase.mbc.nctu.edu.tw/

Genes (11):
Cep97 Kcnn1 Gbp6 Sec61b Als2cl Nr2f2 Spock2 Bmp15 SLCO1B3 Clec7a Mrgpre

Gene set: mmu-miR-698-3p
